# glutathione specific gamma-glutamylcyclotransferase activity

Organism: Danio rerio
Source: Gene Ontology annotations
Aspect: molecular function
Evidence codes: IBA biological aspect of ancestor; IEA electronic annotation; ISS sequence or structural similarity

Catalysis of the reaction: glutathione = 5-oxoproline + L-cysteinylglycine.

Genes annotated directly (2):
- chac1 (ChaC glutathione specific gamma-glutamylcyclotransferase 1): enables, IEA; ISS; IBA
- chac2 (ChaC glutathione specific gamma-glutamylcyclotransferase 2): enables, IEA; ISS; IBA

Identifier: GO:0061928
Parent terms: is a amidine-lyase activity
